Organism: Homo sapiens
Source: Gene Ontology annotations
Aspect: cellular component
Further genes annotated only to more specific terms: 1474
Evidence codes: EXP inferred from experiment; IBA biological aspect of ancestor; IC inferred by curator; IDA direct assay; IEA electronic annotation; ISS sequence or structural similarity; TAS traceable author statement

Genes annotated directly (310):
- ADPRS: located in, EXP PMID:30045870; IEA
- AFF4: located in, EXP PMID:12065898; IEA
- AHDC1: located in, EXP PMID:35585237; IEA
- APLF: located in, EXP PMID:18172500; EXP PMID:18474613; EXP PMID:21211721; EXP PMID:21211722; 3 more
- ARGLU1: located in, EXP PMID:21454576; IEA
- ARMC5 (armadillo repeat containing 5): located in, EXP PMID:39667934; IEA
- ASB7: located in, EXP PMID:40440427; IEA
- ASF1A: located in, EXP PMID:29478807; IEA
- ATR: is active in, IBA | located in, EXP PMID:11673449; ISS; IEA
- AUNIP: located in, EXP PMID:29042561; IEA
- AURKB: located in, EXP PMID:20929775; IEA
- BANF1: located in, EXP PMID:16495336; EXP PMID:28841419; EXP PMID:31796734; EXP PMID:32792394; 1 more
- BAP1: located in, EXP PMID:30664650; IEA
- BCL11A: located in, EXP PMID:29606353; IEA
- BIRC5: located in, EXP PMID:14610074; IEA
- BRCA1: located in, EXP PMID:23269703; EXP PMID:25472942; EXP PMID:26778126; ISS; 1 more
- BRD1: located in, EXP PMID:21753189; EXP PMID:28334966; IEA
- BRD2: located in, EXP PMID:18406326; EXP PMID:25593309; EXP PMID:28262505; IEA
- BRD3: located in, EXP PMID:18406326; IEA
- BRD4 (bromodomain containing 4): located in, EXP PMID:16109376; EXP PMID:21890894; EXP PMID:23728299; IDA PMID:23728299; 1 more
- BRD7: located in, EXP PMID:16265664; IEA
- BRPF1: located in, EXP PMID:24065767; IEA
- C1orf146: is active in, IBA | located in, ISS; IEA
- CARM1: located in, EXP PMID:33412112; IEA
- CBX2: located in, EXP PMID:18927235; IEA
- CBX5: located in, EXP PMID:40440427; IEA
- CBX6: located in, EXP PMID:18927235; IEA
- CCDC137: located in, IDA; IDA PMID:20813266; IEA
- CCDC86: located in, IDA; IDA PMID:36695333; IEA
- CDCA2: located in, IDA PMID:22801782
- CDCA7: located in, EXP PMID:30307408; IEA
- CDK11A: is active in, IDA PMID:32367068; IDA PMID:40858114 | located in, IEA
- CDK11B (cyclin dependent kinase 11B): is active in, IDA PMID:32367068; IDA PMID:40858114 | located in, IEA
- CDK2AP1: located in, EXP PMID:20523938; IEA
- CDYL: located in, EXP PMID:19808672; EXP PMID:29177481; ISS; IEA
- CENPB: located in, IDA (existence overlaps mitotic prometaphase) PMID:2022189
- CENPE: located in, IDA (existence overlaps mitotic prometaphase) PMID:2022189
- CFDP1: located in, EXP PMID:28367969; IEA
- CGAS (cyclic GMP-AMP synthase): located in, EXP PMID:30811988; EXP PMID:31299200; EXP PMID:31544964; EXP PMID:32351706; 3 more
- CHD1L: located in, EXP PMID:19661379; EXP PMID:29220652; EXP PMID:34486521; EXP PMID:34874266; 1 more
- CHEK1: located in, EXP PMID:12676962; EXP PMID:31316063; EXP PMID:9382850; IEA
- CIP2A: is active in, IDA PMID:35121901; IDA PMID:35842428; IDA PMID:37165191; IDA PMID:37316668 | located in, IEA
- CLOCK: located in, IDA PMID:21659603
- COQ7: located in, EXP PMID:25961505; IEA
- CRAMP1: located in, EXP PMID:40516528; EXP PMID:40516529; IEA
- CTBP1-DT: located in, EXP PMID:35849344; IEA
- CTCF: located in, EXP PMID:26321640; IEA
- CTPS1: located in, EXP PMID:40240600; IEA
- CYREN (cell cycle regulator of NHEJ): located in, EXP PMID:27063109; IEA
- DDB2: located in, EXP PMID:32789493; IEA
- DDI2: located in, EXP PMID:29290612; IEA
- DDX11: located in, EXP PMID:17189189; IEA
- DDX18: located in, IDA; IDA PMID:20813266; EXP PMID:35858569; IEA
- DDX23: located in, EXP PMID:28076779; IEA
- DDX27: located in, IDA PMID:20813266; IEA
- DMC1 (DNA meiotic recombinase 1): is active in, IDA PMID:15164066 | located in, ISS; IEA
- DNMT1 (DNA methyltransferase 1): located in, EXP PMID:29053958; IEA
- DNMT3A: located in, EXP PMID:12138111; IEA
- DYNLL1: located in, EXP PMID:37696958; IEA
- DYRK1B: located in, EXP PMID:32611815; IEA
- EHMT2: located in, EXP PMID:11316813; IEA
- ELOF1: is active in, IDA PMID:34108662 | located in, IEA
- EP300: located in, EXP PMID:14645221; EXP PMID:25818647; IEA
- ERCC4: located in, EXP PMID:11790111; IEA
- ERCC5: located in, EXP PMID:26833090; IEA
- ERCC6: located in, EXP PMID:26620705; EXP PMID:32355176; IEA
- ERCC6L: located in, EXP PMID:17218258; EXP PMID:17671160; EXP PMID:17989990; IEA
- ERCC8: located in, EXP PMID:32355176; IEA
- ESCO1: located in, IDA PMID:15958495; IEA
- ESCO2: located in, IDA PMID:15958495; IEA
- EXD2 (exonuclease 3'-5' domain containing 2): located in, EXP PMID:26807646; EXP PMID:31255466; IEA
- EZH2: is active in, IDA PMID:19734898
- FAAP20: located in, IDA PMID:22266823; IDA PMID:22343915; IDA PMID:22705371; IEA
- FAM111A: located in, EXP PMID:24561620; IEA
- FAM47E: located in, EXP PMID:33376131; IEA
- FAM9B: located in, IDA PMID:34507348; IEA
- FBH1: located in, EXP PMID:19736316; EXP PMID:23319600; EXP PMID:23677613; IEA
- FBXO11: located in, EXP PMID:23892434; IEA
- FBXW7 (F-box and WD repeat domain containing 7): located in, EXP PMID:26774286; IEA
- FH: located in, EXP PMID:26237645; IEA
- FSAF1 (40S small subunit processome assembly factor 1): located in, IDA PMID:20813266; IEA
- GATAD2A: located in, EXP PMID:27732854; IEA
- GATAD2B: located in, EXP PMID:27732854; IEA
- GLYR1: located in, EXP PMID:29759984; EXP PMID:30970244; IEA
- GON4L: located in, EXP PMID:25339177; EXP PMID:40516529; IEA
- GRWD1: located in, EXP PMID:25990725; IEA
- GTF2B: located in, IDA PMID:24441171; IEA
- H1-0: located in, EXP PMID:18993075; EXP PMID:25645921; EXP PMID:38530350; IEA
- H1-1: located in, EXP PMID:14985337; EXP PMID:15911621; EXP PMID:19882353; IEA
- H1-10 (H1.10 linker histone): located in, EXP PMID:19710015; EXP PMID:25645921; EXP PMID:38530350; IEA
- H1-2: located in, EXP PMID:26581166; EXP PMID:29301938; EXP PMID:38530350; IEA
- H1-3: located in, EXP PMID:10997781; EXP PMID:15911621; EXP PMID:38530350; IEA
- H1-4: located in, EXP PMID:15911621; EXP PMID:21852232; EXP PMID:38530350; EXP PMID:40240600; 1 more
- H1-5: located in, EXP PMID:38530350; IEA
- H2AB1: located in, EXP PMID:20008104; EXP PMID:22795134; EXP PMID:24336483; IEA
- H2AB2: located in, EXP PMID:20008104; EXP PMID:22795134; IEA
- H2AX: located in, EXP PMID:10959836; EXP PMID:11673449; EXP PMID:12607005; EXP PMID:12660252; 4 more
- H2BW1: located in, EXP PMID:15475252; IEA
- H3-3A: located in, EXP PMID:34876591; IEA
- H3Y1 (H3.Y histone 1): located in, EXP PMID:27016736; EXP PMID:28334823; IEA
- HASPIN: located in, EXP PMID:15681610; IEA
- HDAC3: located in, EXP PMID:16569215; EXP PMID:18417529; IEA
- HDAC8: located in, EXP PMID:10748112; IEA
- HELB: located in, EXP PMID:26774285; IEA
- HELLS: located in, EXP PMID:31802118; IEA
- HELQ: located in, EXP PMID:21398521; EXP PMID:34937945; IEA
- HLTF: located in, EXP PMID:39142279; EXP PMID:40680746; IEA
- HMCES: located in, EXP PMID:30554877; IEA
- HMGB2: located in, EXP PMID:12925773; IEA
- HNRNPU: located in, EXP PMID:11003645; EXP PMID:14608463; EXP PMID:15563465; IEA
- HP1BP3: is active in, IBA | located in, IDA PMID:20042602; IDA PMID:24830416; IEA
- HPF1: located in, EXP PMID:27067600; EXP PMID:32939087; IEA
- HROB: located in, EXP PMID:31467087; IEA
- HSF2BP (heat shock transcription factor 2 binding protein): located in, IDA PMID:31242413; IEA
- HTATSF1: located in, EXP PMID:35597237; IEA
- IK: located in, EXP PMID:24252166; IEA
- IL33: located in, EXP PMID:17185418; IEA
- ING5: located in, EXP PMID:24065767; IEA
- INO80: located in, EXP PMID:20237820; IEA
- INTS15: is active in, IDA PMID:36920904 | located in, IEA
- INTS6: located in, EXP PMID:34004147; IEA
- INTS7: located in, IDA PMID:21659603; EXP PMID:29471365; EXP PMID:39032490; IEA
- INTS8: located in, EXP PMID:34004147; IEA
- JADE1: located in, EXP PMID:19187766; IEA
- KAT2A: located in, EXP PMID:29211711; IEA
- KAT5: located in, EXP PMID:25560918; EXP PMID:27153538; EXP PMID:29335245; EXP PMID:33076429; 1 more
- KAT7: located in, EXP PMID:18832067; EXP PMID:19187766; EXP PMID:20129055; EXP PMID:21753189; 3 more
- KAT8: is active in, IDA PMID:33657400; IEA | located in, IEA
- KDM1A: located in, EXP PMID:16079795; EXP PMID:20228790; EXP PMID:27292636; EXP PMID:33980486; 1 more
- KDM1B: located in, EXP PMID:30664650; IEA
- KDM2A (lysine demethylase 2A): located in, EXP PMID:19001877; EXP PMID:20417597; IEA
- KDM2B (lysine demethylase 2B): located in, EXP PMID:26237645; IEA
- KDM8: located in, EXP PMID:24981860; IEA
- KHDC3L: located in, EXP PMID:31609975; IEA
- KIF4A: located in, EXP PMID:11736643; EXP PMID:15297875; EXP PMID:29848660; IEA
- KMT2E: located in, EXP PMID:23798402; IEA
- KMT5A: located in, EXP PMID:12086618; EXP PMID:12208845; EXP PMID:23468428; IEA
- LLPH: located in, IDA; IDA PMID:20813266; IEA
- LOXL2: located in, EXP PMID:27735137; IEA
- LRIF1: located in, EXP PMID:23542155; IEA
- MACROH2A1: located in, EXP PMID:15621527; EXP PMID:15897469; EXP PMID:21211722; EXP PMID:29905837; 2 more
- MACROH2A2: located in, EXP PMID:11262398; EXP PMID:11331621; EXP PMID:15621527; IEA
- MAD2L2: located in, IC PMID:29656893; IEA
- MARCHF6-DT: located in, EXP PMID:35219381; IEA
- MBD1: located in, EXP PMID:10454587; EXP PMID:10648624; EXP PMID:12711603; EXP PMID:14555760; 1 more
- MBD2: located in, EXP PMID:20523938; EXP PMID:27732854; IEA
- MBD3: located in, EXP PMID:27732854; IEA
- MBD5: located in, EXP PMID:20700456; IEA
- MBD6: located in, EXP PMID:20700456; EXP PMID:24634419; IEA
- MBTD1: located in, EXP PMID:27153538; IEA
- MCM3AP: located in, EXP PMID:23652018; IEA
- MCM5: located in, EXP PMID:40940420; IEA
- MCM6: located in, EXP PMID:16899510; IEA
- MCM8: located in, EXP PMID:15684404; EXP PMID:23401855; EXP PMID:26215093; IEA
- MCM9: located in, EXP PMID:23401855; EXP PMID:26300262; IEA
- MDC1: located in, EXP PMID:12607005; EXP PMID:15201865; EXP PMID:16049003; EXP PMID:16377563; 10 more
- MKI67: located in, IDA; EXP PMID:15896774; EXP PMID:22002106; EXP PMID:27362226; 5 more
- MLH1: located in, EXP PMID:26300262; ISS; IEA
- MLLT3: located in, EXP PMID:25417107; EXP PMID:27105114; IEA
- MMS22L: located in, EXP PMID:21055983; EXP PMID:21055984; EXP PMID:21113133; EXP PMID:27338793; 2 more
- MORC2: located in, EXP PMID:23260667; EXP PMID:28581500; IEA
- MPHOSPH10: located in, IDA; EXP PMID:9450966; IEA
- MPHOSPH8: located in, EXP PMID:23416073; EXP PMID:26022416; EXP PMID:28581500; EXP PMID:34415726; 3 more
- MRE11: located in, EXP PMID:15916964; EXP PMID:26215093; EXP PMID:26240375; EXP PMID:28512243; 2 more
- MSH2: located in, EXP PMID:26300262; IEA
- MSH6: located in, EXP PMID:23622243; IEA
- MSL2: located in, EXP PMID:21726816; IEA
- MYC: located in, EXP PMID:30158517; IEA
- NBN: located in, EXP PMID:12419185; EXP PMID:18411307; EXP PMID:18582474; EXP PMID:18583988; 7 more
- NCAPH: is active in, IEA | located in, IEA
- NCAPH2: located in, EXP PMID:14532007; IEA
- NCOA4: located in, EXP PMID:24910095; IEA
- NELFE: located in, EXP PMID:14701750; IEA
- NFAT5 (nuclear factor of activated T cells 5): located in, EXP PMID:34049076; IEA
- NHEJ1: located in, EXP PMID:18064046; EXP PMID:18644470; EXP PMID:27437582; IEA
- NIFK: located in, IDA; IEA
- NPAT: located in, EXP PMID:40516529; IEA
- NR5A2: located in, EXP PMID:15723037; EXP PMID:16289203; IEA
- NSD2: located in, EXP PMID:15677557; ISS; IEA
- NUCKS1: located in, EXP PMID:26323318; IEA
- NUMA1: located in, EXP PMID:1541630; IEA
- OARD1: located in, EXP PMID:23481255; IEA
- OBI1: located in, EXP PMID:31160578; IEA
- ORC3: located in, EXP PMID:31160578; IEA
- ORC5: located in, EXP PMID:31160578; IEA
- PAK1: located in, EXP PMID:23260667; IEA
- PARP1: located in, EXP PMID:15607977; EXP PMID:22683995; EXP PMID:23230272; EXP PMID:26344098; 12 more
- PARP2: located in, EXP PMID:26704974; EXP PMID:30104678; EXP PMID:30321391; EXP PMID:32939087; 3 more
- PARP3: located in, EXP PMID:21270334; EXP PMID:27530147; EXP PMID:28447610; IEA
- PAXIP1: located in, EXP PMID:15456759; EXP PMID:17690115; IEA
- PAXX: located in, EXP PMID:25574025; EXP PMID:25670504; IEA
- PDS5A: located in, TAS
- PDS5B: located in, TAS
- PELI1: located in, EXP PMID:17997719; IEA
- PES1: located in, IDA; IEA
- PHF14: located in, EXP PMID:23688586; IEA
- PNKP (polynucleotide kinase 3'-phosphatase): located in, EXP PMID:28453785; IEA
- POLL: located in, EXP PMID:30250067; IEA
- POLQ: located in, EXP PMID:25642963; EXP PMID:34179826; EXP PMID:37440612; EXP PMID:37674080; 1 more
- POLR2A (RNA polymerase II subunit A): is active in, IDA PMID:28076779 | located in, IEA
- PPHLN1: located in, EXP PMID:26022416; EXP PMID:39013473; EXP PMID:39489739; IEA
- PPP1R10: located in, EXP PMID:39603239; EXP PMID:39603240; IEA
- PPP1R7: located in, IDA PMID:22801782
- PPP2CA (protein phosphatase 2 catalytic subunit alpha): located in, EXP PMID:33243860; EXP PMID:34004147; IEA
- PPP2R1A: located in, EXP PMID:33243860; EXP PMID:34004147; IEA
- PRAME: located in, EXP PMID:21822215; IEA
- PRC1 (protein regulator of cytokinesis 1): located in, EXP PMID:15297875; IEA
- PRIMPOL: located in, EXP PMID:28534480; IEA
- PRMT5: located in, EXP PMID:16428440; EXP PMID:33376131; IEA
- PRR14: located in, EXP PMID:24209742; IEA
- PUM3: located in, IDA PMID:20813266; IEA
- PWP1: located in, EXP PMID:29065309; IEA
- QRICH1 (glutamine rich 1): located in, EXP PMID:40608935; IEA
- QSER1: located in, EXP PMID:33833093; IEA
- RAD1: located in, IDA (existence overlaps meiotic prophase I) PMID:9716408
- RAD17: located in, EXP PMID:24534091; IEA
- RAD21: located in, EXP PMID:11073952; EXP PMID:11590136; TAS; IEA
- RAD50 (RAD50 double strand break repair protein): located in, EXP PMID:21757780; EXP PMID:26215093; IEA
- RAD51: located in, EXP PMID:22325354; EXP PMID:23401855; EXP PMID:26811421; EXP PMID:27797818; 2 more
- RAD51AP1: located in, EXP PMID:26323318; EXP PMID:31400850; ISS; IEA
- RAD54L2: located in, EXP PMID:39028815; IEA
- RADX: located in, EXP PMID:28735897; IEA
- RBBP8 (RB binding protein 8, endonuclease): located in, EXP PMID:10764811; EXP PMID:16818604; EXP PMID:27814491; EXP PMID:27889449; 3 more
- RCC1: located in, EXP PMID:12194828; EXP PMID:17435751; EXP PMID:18762580; EXP PMID:20668449; 2 more
- RCC2: located in, EXP PMID:12919680; EXP PMID:1939370; EXP PMID:9914378; IEA
- RCCD1: located in, EXP PMID:24981860; IEA
- RECQL5 (RecQ like helicase 5): is active in, IBA | located in, IEA
- RHNO1: is active in, IBA | located in, EXP PMID:20811708; IDA PMID:21659603; EXP PMID:25602520; EXP PMID:37440612; 1 more
- RNF138: located in, EXP PMID:26502055; EXP PMID:26502057; IEA
- RNF169: located in, EXP PMID:30104380; EXP PMID:30773093; IEA
- RRP1: is active in, IBA | located in, IDA
- RRP1B: is active in, IBA | located in, IDA; EXP PMID:19710015; IEA
- RTF2: located in, EXP PMID:29290612; IEA
- SAMD1: located in, EXP PMID:34006929; IEA
- SAMHD1 (SAM and HD domain containing deoxynucleoside triphosphate triphosphohydrolase 1): located in, EXP PMID:28834754; IEA
- SEPHS1: located in, EXP PMID:40608935; IEA
- SETD1A: located in, EXP PMID:17355966; IEA
- SETD1B: located in, EXP PMID:17355966; IEA
- SETD2: is active in, IBA | located in, IEA; ISS
- SETD7: is active in, IBA | located in, IDA; IEA
- SETDB1 (SET domain bifurcated histone lysine methyltransferase 1): located in, EXP PMID:27029610; EXP PMID:29234025; IEA
- SETMAR: located in, EXP PMID:18790802; EXP PMID:22231448; IEA
- SETX: located in, EXP PMID:23149945; IEA
- SHLD1: located in, IDA PMID:29656893; IEA
- SHLD2: located in, IDA PMID:29656893; IEA
- SHLD3: located in, IDA PMID:29656893; IEA
- SIRT2: located in, IDA PMID:16648462; EXP PMID:23468428; IEA
- SIRT6: located in, EXP PMID:21680843; EXP PMID:23911928; EXP PMID:26456828; EXP PMID:27043296; 6 more
- SIRT7: located in, EXP PMID:27436229; EXP PMID:31226208; IEA
- SLFN11: located in, EXP PMID:26658330; EXP PMID:29395061; IEA
- SMARCA1: located in, EXP PMID:28801535; EXP PMID:39413208; IEA
- SMARCA5 (SNF2 related chromatin remodeling ATPase 5): located in, EXP PMID:12972596; EXP PMID:23911928; IEA
- SMARCAD1: located in, EXP PMID:18675275; EXP PMID:21549307; EXP PMID:22960744; IEA
- SMC1B (structural maintenance of chromosomes 1B): located in, IEA; ISS
- SMC3 (structural maintenance of chromosomes 3): located in, TAS; IEA; ISS
- SMCHD1: located in, EXP PMID:24790221; EXP PMID:25294876; IEA
- SPINDOC (spindlin interactor and repressor of chromatin binding): located in, EXP PMID:34737271; IEA
- SPO11: is active in, ISS; IEA | located in, IEA
- SPRTN: located in, EXP PMID:22894931; EXP PMID:22902628; EXP PMID:22987070; EXP PMID:23042605; 6 more
- SRBD1: located in, EXP PMID:39955279; EXP PMID:40106440; IEA
- SRPK1: located in, EXP PMID:28076779; IEA
- SRPK2 (SRSF protein kinase 2): located in, EXP PMID:28076779; IEA
- SSRP1: located in, EXP PMID:10421373; IEA
- STK38 (serine/threonine kinase 38): located in, EXP PMID:32537488; IEA
- SUV39H1: located in, EXP PMID:10671371; EXP PMID:18004385; EXP PMID:18485871; EXP PMID:24728993; 1 more
- TASOR: located in, EXP PMID:26022416; EXP PMID:28581500; IEA
- TASOR2: located in, EXP PMID:39013473; EXP PMID:39489739; IEA
- TET1: located in, EXP PMID:33833093; ISS; IEA
- TET2: located in, EXP PMID:25557551; IEA
- TEX264 (testis expressed 264, ER-phagy receptor): located in, EXP PMID:32152270; IEA
- TGM2: located in, EXP PMID:9575137; IEA
- TIMELESS: located in, EXP PMID:26344098; IEA
- TNRC18: located in, EXP PMID:37938770; IEA
- TONSL: located in, EXP PMID:21055983; EXP PMID:21055984; EXP PMID:26527279; EXP PMID:27338793; 2 more
- TOP6BL: is active in, IEA | located in, ISS; IEA
- TOPBP1: is active in, IDA PMID:35121901; IDA PMID:35842428; IDA PMID:37165191; IDA PMID:37316668 | located in, EXP PMID:10498869; EXP PMID:11395493; EXP PMID:11714696; EXP PMID:15138768; 8 more
- TP53BP1: located in, EXP PMID:12824158; EXP PMID:15525939; EXP PMID:17190600; EXP PMID:23333306; 6 more
- TRAIP: located in, EXP PMID:25335891; EXP PMID:26595769; EXP PMID:26711499; EXP PMID:26781088; 2 more
- TRIM37: located in, EXP PMID:25470042; IEA
- UBAP2: located in, EXP PMID:35633597; IEA
- UBAP2L: located in, EXP PMID:35633597; IEA
- UBQLN4: located in, EXP PMID:30612738; IEA
- UFL1: located in, EXP PMID:30886146; IEA
- UHRF1: located in, EXP PMID:17673620; EXP PMID:17967883; EXP PMID:21777816; EXP PMID:23022729; 3 more
- UHRF2: located in, EXP PMID:27129234; IEA
- USP11: located in, EXP PMID:20233726; EXP PMID:20601937; IEA
- USP37: located in, EXP PMID:26299517; IEA
- USP7 (ubiquitin specific peptidase 7): located in, EXP PMID:20601937; IEA
- UTP4: located in, IDA PMID:20813266; IEA
- UVSSA: is active in, IBA | located in, IDA PMID:22466611; IDA PMID:22466612; IEA
- WAPL: located in, EXP PMID:26299517; TAS; IEA
- WDR4: located in, EXP PMID:26751069; IEA
- WRAP53: located in, EXP PMID:25512560; EXP PMID:26734725; EXP PMID:27715493; IEA
- WRN: is active in, IBA | located in, EXP PMID:27063109; IEA
- XPC: located in, EXP PMID:29973595; IEA
- XRCC1: located in, EXP PMID:14500814; IEA
- XRCC4: located in, EXP PMID:26774286; EXP PMID:27437582; EXP PMID:31548606; IEA
- XRCC5: located in, EXP PMID:22442688; IEA
- XRCC6: located in, EXP PMID:22442688; IEA
- ZBTB38: located in, EXP PMID:16354688; IEA
- ZBTB4: located in, EXP PMID:16354688; IEA
- ZC3H4 (zinc finger CCCH-type containing 4): located in, EXP PMID:33913806; IEA
- ZEB2: located in, EXP PMID:20516212; IEA
- ZMYND11: located in, EXP PMID:16565076; IEA
- ZMYND8: located in, EXP PMID:25593309; EXP PMID:26655721; EXP PMID:27732854; EXP PMID:31965980; 2 more
- ZNF410: located in, EXP PMID:33301730; EXP PMID:33859416; IEA
- ZNF618: located in, EXP PMID:27129234; IEA
- ZNF76: located in, EXP PMID:15280358; IEA
- ZNF768: located in, EXP PMID:30476274; IEA
- ZRANB3: located in, EXP PMID:22704558; EXP PMID:22705370; EXP PMID:22759634; IEA

Genes annotated directly: located in, ISS; IEA (77):
PRR19, TEX12, REDIC1, HORMAD2, H1-7, PRM2, RNF212B, SYCP3, ZNF512B, NIPBL, ZNF512, SPOCD1, TERF2IP, EPOP, ZNF830, BRME1, MCRS1, TLE3, NAP1L4, ZBTB46, RAD21L1, ZNF143, FMR1, ADNP, SETD5,
POLR1B, SYCP1, NR3C1, SPATA22, IRAG2, CHD5, NOL6, TET3, HMGB1, ANKRD31, TEX11, EHMT1, IRF2, NAP1L1, HORMAD1, GCNA, MAU2, CNTD1, TADA2A, SMC5, SYCE2, H2BK1, SMC6, REC8, HSF5,
FBXO28, C14orf39, RSPH1, SHOC1, UBR2, WDR82, NONO, PRDM9, PRDM16, TNP2, REC114, MSH4, NEIL3, MEI4, ESRRB, SYCE1, SYCE3, NSFL1C, HMGB4, TNP1, RNF2, MORC3, IHO1, ZCWPW1, H2BC1,
POLR1A, MEIOB

Genes annotated directly: located in, IEA (140):
- ACTR8 (actin related protein 8)
- ARX (aristaless related homeobox)
- ASH1L (ASH1 like histone lysine methyltransferase)
- AURKC (aurora kinase C)
- BAHD1 (bromo adjacent homology domain containing 1)
- BOD1L1 (biorientation of chromosomes in cell division 1 like 1)
- BRCA2 (BRCA2 DNA repair associated)
- CBX8 (chromobox 8)
- CCNB1IP1 (cyclin B1 interacting protein 1)
- CDC45 (cell division cycle 45)
- CHAMP1
- CNOT12 (CCR4-NOT transcription complex subunit 12)
- DMAP1 (DNA methyltransferase 1 associated protein 1)
- DTL (denticleless E3 ubiquitin protein ligase adapter)
- DTX2 (deltex E3 ubiquitin ligase 2)
- EED (embryonic ectoderm development)
- EID3 (EP300 interacting inhibitor of differentiation 3)
- FIGNL1 (fidgetin like 1)
- FIRRM (FIGNL1 interacting regulator of recombination and mitosis)
- G2E3 (G2/M-phase specific E3 ubiquitin protein ligase)
- GINS1 (GINS complex subunit 1)
- GINS2 (GINS complex subunit 2)
- GINS3 (GINS complex subunit 3)
- GINS4 (GINS complex subunit 4)
- GTPBP10 (GTP binding protein 10)
- H1-6 (H1.6 linker histone, cluster member)
- H1-8 (H1.8 linker histone)
- H1-9P (H1.9 linker histone, pseudogene)
- H2AC1 (H2A clustered histone 1)
- H2AC11 (H2A clustered histone 11)
- H2AC12 (H2A clustered histone 12)
- H2AC14 (H2A clustered histone 14)
- H2AC18 (H2A clustered histone 18)
- H2AC20 (H2A clustered histone 20)
- H2AC21 (H2A clustered histone 21)
- H2AC25 (H2A clustered histone 25)
- H2AC4 (H2A clustered histone 4)
- H2AC6 (H2A clustered histone 6)
- H2AC7 (H2A clustered histone 7)
- H2AJ (H2A.J histone)
- H2AL1Q (H2A.L variant histone 1Q)
- H2AL3 (H2A.L variant histone 3)
- H2AZ1 (H2A.Z variant histone 1)
- H2AZ2 (H2A.Z variant histone 2)
- H2BC10 (H2B clustered histone 10)
- H2BC11 (H2B clustered histone 11)
- H2BC12 (H2B clustered histone 12)
- H2BC12L (H2B clustered histone 12 like)
- H2BC13 (H2B clustered histone 13)
- H2BC14 (H2B clustered histone 14)
- H2BC15 (H2B clustered histone 15)
- H2BC17 (H2B clustered histone 17)
- H2BC18 (H2B clustered histone 18)
- H2BC19P (H2B clustered histone 19, pseudogene)
- H2BC20P (H2B clustered histone 20, pseudogene)
- H2BC21 (H2B clustered histone 21)
- H2BC26 (H2B clustered histone 26)
- H2BC3 (H2B clustered histone 3)
- H2BC5 (H2B clustered histone 5)
- H2BC9 (H2B clustered histone 9)
- H2BN1 (H2B.N variant histone 1)
- H2BW2 (H2B.W histone 2)
- H3-4 (H3.4 histone, cluster member)
- H3-5 (H3.5 histone)
- H3-7 (H3.7 histone (putative))
- H3C1 (H3 clustered histone 1)
- H3C13 (H3 clustered histone 13)
- H3Y2 (H3.Y histone 2)
- H4C1 (H4 clustered histone 1)
- H4C7 (H4 clustered histone 7)
- HMG20B (high mobility group 20B)
- HMGA1 (high mobility group AT-hook 1)
- HMGB1P1 (high mobility group box 1 pseudogene 1)
- HMGB3 (high mobility group box 3)
- INCENP (inner centromere protein)
- KMT5B (lysine methyltransferase 5B)
- KMT5C (lysine methyltransferase 5C)
- MAD2L1 (mitotic arrest deficient 2 like 1)
- MBD3L1 (methyl-CpG binding domain protein 3 like 1)
- MCM2 (minichromosome maintenance complex component 2)
- MCM3 (minichromosome maintenance complex component 3)
- MCM4 (minichromosome maintenance complex component 4)
- MCM7 (minichromosome maintenance complex component 7)
- MCMDC2 (minichromosome maintenance domain containing 2)
- MIS18A (MIS18 kinetochore protein A)
- MPO (myeloperoxidase)
- MYT1L (myelin transcription factor 1 like)
- NAP1L2 (nucleosome assembly protein 1 like 2)
- NCAPD2 (non-SMC condensin I complex subunit D2)
- NCAPG (non-SMC condensin I complex subunit G)
- NEIL1 (nei like DNA glycosylase 1)
- NSD1 (nuclear receptor binding SET domain protein 1)
- NSD3 (nuclear receptor binding SET domain protein 3)
- NSMCE4A (NSE4A component of SMC5/6 complex)
- NUSAP1 (nucleolar and spindle associated protein 1)
- OIP5 (Opa interacting protein 5)
- PAX4 (paired box 4)
- PBRM1 (polybromo 1)
- POGZ (pogo transposable element derived with ZNF domain)
- POLR1G (RNA polymerase I subunit G)
- PRDM7 (PR/SET domain 7)
- PRM1 (protamine 1)
- PRM3 (protamine 3)
- PRP4K (pre-mRNA processing factor kinase PRP4K)
- RAD18 (RAD18 E3 ubiquitin protein ligase)
- RAD51B (RAD51 paralog B)
- RAD51C (RAD51 paralog C)
- RBBP6 (RB binding protein 6, ubiquitin ligase)
- RBM19 (RNA binding motif protein 19)
- RFC3 (replication factor C subunit 3)
- RIF1 (replication timing regulatory factor 1)
- RNF212 (ring finger protein 212)
- RNF8 (ring finger protein 8)
- SETDB2 (SET domain bifurcated histone lysine methyltransferase 2)
- SIN3A (SIN3 transcription regulator family member A)
- SLF1 (SMC5/6 complex localization factor 1)
- SMC2 (structural maintenance of chromosomes 2)
- SMC4 (structural maintenance of chromosomes 4)
- SPIDR (scaffold protein involved in DNA repair)
- SRSF1 (serine and arginine rich splicing factor 1)
- STAG3 (STAG3 cohesin complex component)
- SUPT16H (SPT16 homolog, facilitates chromatin remodeling subunit)
- SUV39H2 (SUV39H2 histone lysine methyltransferase)
- SWSAP1 (SWIM-type zinc finger 7 associated protein 1)
- SYCP2 (synaptonemal complex protein 2)
- THAP7 (THAP domain containing 7)
- TMPO (thymopoietin)
- TOP1 (DNA topoisomerase I)
- TOP1MT (DNA topoisomerase I mitochondrial)
- TOP3A (DNA topoisomerase III alpha)
- TOX4 (TOX high mobility group box family member 4)
- USP51 (ubiquitin specific peptidase 51)
- XRCC2 (X-ray repair cross complementing 2)
- XRCC3 (X-ray repair cross complementing 3)
- ZBTB48 (zinc finger and BTB domain containing 48)
- ZFR (zinc finger RNA binding protein)
- ZNF611 (zinc finger protein 611)
- ZNF800 (zinc finger protein 800)
- ZNF833P (zinc finger protein 833, pseudogene)
- ZSWIM7 (zinc finger SWIM-type containing 7)

Genes annotated directly: located in, IDA (17):
- BMS1 (BMS1 ribosome biogenesis factor)
- BOP1 (BOP1 ribosomal biogenesis factor)
- BRIX1 (biogenesis of ribosomes BRX1)
- BYSL (bystin like)
- CENPH (centromere protein H)
- DDX21 (DExD-box helicase 21)
- DNTTIP1 (deoxynucleotidyltransferase terminal interacting protein 1)
- EBNA1BP2 (EBNA1 binding protein 2)
- GNL3 (G protein nucleolar 3)
- MYCL (MYCL proto-oncogene, bHLH transcription factor)
- NOC2L (NOC2 like nucleolar associated transcriptional repressor)
- NUCLEOLIN (nucleolin multifunctional protein)
- RPF2 (ribosome production factor 2 homolog)
- SELENOO (selenoprotein O)
- SURF6 (surfeit 6)
- TP53TG5 (TP53 target 5)
- UTP6 (UTP6 small subunit processome component)

Genes annotated directly: is active in, IBA (7):
- TRIP13 (thyroid hormone receptor interactor 13)
- TOP2B (DNA topoisomerase II beta)
- ATM (ATM serine/threonine kinase)
- RECQL (RecQ like helicase)
- BLM (BLM RecQ like helicase)
- RECQL4 (RecQ like helicase 4)
- TOP2A (DNA topoisomerase II alpha)

Genes annotated directly: located in, TAS; IEA (4):
- CDCA5 (cell division cycle associated 5)
- SMC1A (structural maintenance of chromosomes 1A)
- STAG1 (STAG1 cohesin complex component)
- STAG2 (STAG2 cohesin complex component)

GO term: chromosome
A structure composed of a very long molecule of DNA and associated proteins (e.g. histones) that carries hereditary information.
Identifier: GO:0005694
Parent terms: is a intracellular membraneless organelle
Child terms with annotated genes: nuclear chromosome (241); mitochondrial chromosome (2); chromatin (1433); condensed chromosome (278); condensin complex (8); sex chromosome (32); origin recognition complex (8); replication fork (78); polytene chromosome (1); cohesin complex (11); autosome (4); Rad17 RFC-like complex (5); Ctf18 RFC-like complex (7); Elg1 RFC-like complex (6); RecQ family helicase-topoisomerase III complex (4); site of DNA damage (150); chromosomal region (393)
